Organism: Mus musculus (genes given as human orthologs)
Source: Harmonizome dataset MPO Gene-Phenotype Associations
Set type: phenotype
Association: gene-phenotype associations from phenotyping studies of knockout mice
Measurement: association by various assays depending on phenotype

Genes (23):
AKR1A1, ALPL, COL1A1, COL1A2, CREB3L1, CSF1, CSF1R, CTSK, FAM20C, FGF23, GLRB, HAX1, ID1, MYOG, PHOSPHO1, PRPSAP2, RGN, SLC38A10, SPARC, SUCO, TNFRSF11B, UROS, ZMPSTE24

Gene list: fragile skeleton
Link: http://www.informatics.jax.org/searches/Phat.cgi?id=MP:0000061
